# cardiac muscle hypertrophy in response to stress (GO:0014898)

Organism: Homo sapiens
Source: miEAA, GO Annotations indirect mature

microRNAs (70):
hsa-miR-6778-5p hsa-miR-3606-3p hsa-miR-4769-5p hsa-miR-93-5p hsa-miR-125a-5p hsa-miR-151a-5p hsa-miR-215-5p hsa-miR-587 hsa-miR-6853-5p hsa-miR-19a-3p hsa-miR-4455 hsa-miR-491-5p hsa-miR-1343-5p hsa-miR-92a-3p hsa-miR-6738-5p hsa-miR-765 hsa-miR-6747-5p hsa-miR-6797-5p hsa-miR-142-3p hsa-miR-6782-5p hsa-miR-140-5p hsa-miR-335-5p hsa-miR-20b-5p hsa-miR-6763-5p hsa-miR-519d-3p
hsa-miR-6726-5p hsa-miR-20a-5p hsa-miR-4779 hsa-miR-302b-3p hsa-miR-3150a-3p hsa-miR-513c-3p hsa-miR-5591-5p hsa-miR-381-3p hsa-miR-3175 hsa-miR-7106-5p hsa-miR-1-3p hsa-miR-4300 hsa-miR-920 hsa-miR-4784 hsa-miR-1249-5p hsa-miR-4648 hsa-miR-17-5p hsa-miR-1914-3p hsa-miR-513a-3p hsa-miR-186-5p hsa-miR-4282 hsa-miR-6825-5p hsa-miR-6090 hsa-miR-3149 hsa-miR-19b-3p
hsa-miR-6875-5p hsa-miR-4708-3p hsa-miR-675-5p hsa-miR-106b-5p hsa-miR-4686 hsa-miR-192-5p hsa-miR-3150b-3p hsa-miR-939-5p hsa-miR-5194 hsa-miR-9-5p hsa-miR-3126-5p hsa-miR-22-3p hsa-miR-6827-5p hsa-miR-206 hsa-miR-151b hsa-miR-29b-3p hsa-miR-1233-5p hsa-miR-155-5p hsa-miR-4654 hsa-miR-30c-5p
